Curated Gene Ontology annotations of one organism
Evidence codes: ISS sequence or structural similarity

(2E,6E)-farnesyl diphosphate synthase activity (molecular function, GO:0004337)
- ltmG (Geranylgeranyl pyrophosphate synthase ltmG): enables, ISS

dimethylallyltranstransferase activity (molecular function, GO:0004161)
- ltmG: enables, ISS

geranylgeranyl diphosphate synthase activity (molecular function, GO:0004311)
- ltmG: enables, ISS

Organism: Epichloe festucae Fl1
